PTPRB (Homo sapiens): relations recorded in curated interaction databases

PTPRB interacts with ALK (IntAct) [PMID 19167335]; BRIX1 (BioGRID) [PMID 33961781]; CALM2 (IntAct) [PMID 28330616]; CBL (IntAct) [PMID 19167335]; CDH2 (IntAct) [PMID 19167335]; CDH5 (BioGRID/HPRD) [PMID 12234928]; CNTN1 (BioGRID/HPRD) [PMID 7628014, 9049255]; CNTNAP1 (HPRD) [PMID 9118959]; CORO1C (IntAct) [PMID 28330616]; CSK (IntAct) [PMID 19167335]; CTNNB1 (IntAct) [PMID 19167335]; DDX21 (BioGRID) [PMID 33961781]; DDX31 (BioGRID) [PMID 33961781]; EGFR (IntAct/BioGRID) [PMID 8870675, 19167335, 28065597, 31980649]; EPOR (IntAct) [PMID 19167335]; ERBB2 (IntAct) [PMID 19167335]; F11R (HPRD) [PMID 12234928]; FLT1 (IntAct) [PMID 22016384]; FTSJ3 (BioGRID) [PMID 33961781]; GAB1 (IntAct) [PMID 19167335]; GHR (IntAct/BioGRID) [PMID 12907755, 19167335]; GLYR1 (BioGRID) [PMID 33961781]; GOPC (IntAct/BioGRID) [PMID 27880917]; GRIN2B (IntAct) [PMID 19167335]; HNRNPL (BioGRID) [PMID 28611215].
PTPRB interacts with HP1BP3 (BioGRID) [PMID 33961781]; ILKAP (IntAct) [PMID 28330616]; INSR (IntAct) [PMID 19167335]; LCK (IntAct) [PMID 19167335]; LGALS1 (BioGRID) [PMID 33961781]; MADD (IntAct/BioGRID) [PMID 30021884]; MAGI3 (BioGRID/HPRD) [PMID 12615970]; MAPK1 (IntAct) [PMID 12840032]; MAPK3 (IntAct) [PMID 12840032, 19167335]; MET (IntAct/HPRD) [PMID 16101282]; NOC3L (BioGRID) [PMID 33961781]; NRCAM (BioGRID/HPRD) [PMID 9049255]; NSF (IntAct) [PMID 19167335]; NTRK1 (IntAct) [PMID 19167335]; NUDCD2 (BioGRID) [PMID 32665550]; PCMT1 (IntAct) [PMID 28330616]; PDGFRB (IntAct) [PMID 19167335]; PDPK1 (IntAct) [PMID 19167335]; PRKAG1 (BioGRID) [PMID 31900314]; PTN (BioGRID) [PMID 25644401]; PTPRG (IntAct/BioGRID) [PMID 27880917]; PTPRS (BioGRID) [PMID 33961781]; PXN (IntAct) [PMID 19167335]; RABEP2 (IntAct/BioGRID) [PMID 27880917]; RBM28 (BioGRID) [PMID 33961781].
PTPRB interacts with RBM34 (BioGRID) [PMID 33961781]; RPA1 (IntAct) [PMID 28330616]; RPL26L1 (BioGRID) [PMID 33961781]; RRBP1 (IntAct/BioGRID) [PMID 30021884]; RRP8 (BioGRID) [PMID 33961781]; TEC (IntAct) [PMID 19167335]; TEK (IntAct/HPRD) [PMID 10557082, 19167335]; TNC (HPRD) [PMID 11313993]; VEGFA (BioGRID) [PMID 25644401]; WAS (IntAct) [PMID 19167335]; ZRANB1 (BioGRID) [PMID 35944360].
PTPRB is in a complex with ACTB (CORUM) [PMID 11707406]; ACTN4 (CORUM) [PMID 11707406]; HSP90AB1 (CORUM) [PMID 11707406]; HSPA1A (CORUM) [PMID 11707406]; HSPA8 (CORUM) [PMID 11707406]; ITGB2 (CORUM) [PMID 11707406]; LAMA3 (CORUM) [PMID 11707406]; MPP3 (CORUM) [PMID 11707406]; P2RX7 (CORUM) [PMID 11707406]; PI4KA (CORUM) [PMID 11707406]; SVIL (CORUM) [PMID 11707406].